Organism: Homo sapiens
Source: Enrichr library MAGMA Drugs and Diseases
Set type: genes mapped to variants associated with a trait
Resource: https://github.com/nybell/drugsets/tree/main/DATA/GENESETS

Genes (9):
P2RY12, PPARD, PPARG, PTGDR, PTGER1, PTGER2, PTGER3, PTGER4, PTGIR

Gene set: Treprostinil
